Organism: Homo sapiens
Source: miEAA, GO Annotations indirect mature

microRNAs (22):
hsa-miR-6807-5p, hsa-miR-6827-3p, hsa-miR-3121-3p, hsa-miR-4429, hsa-miR-577, hsa-miR-561-5p, hsa-miR-377-3p, hsa-miR-1233-3p, hsa-miR-8485, hsa-miR-340-3p, hsa-miR-320d, hsa-miR-223-3p, hsa-miR-4780, hsa-miR-320b, hsa-miR-3922-5p, hsa-miR-4719, hsa-miR-320c, hsa-miR-342-3p, hsa-miR-6895-3p, hsa-miR-320a-3p, hsa-miR-9-5p, hsa-miR-1225-3p

microRNA set: positive regulation of chromatin organization (GO:1905269)
